ISY1 (Saccharomyces cerevisiae): relations recorded in curated interaction databases

ISY1 interacts with AAR2 (IntAct) [PMID 16429126]; BUD31 (IntAct) [PMID 16429126]; CCR4 (BioGRID) [PMID 29158339]; CDC40 (IntAct) [PMID 16429126]; CWC22 (IntAct) [PMID 16429126]; CWC25 (IntAct) [PMID 14690591]; ECM2 (IntAct) [PMID 16429126]; LSM1 (IntAct) [PMID 16429126]; LSM2 (IntAct) [PMID 16429126]; LSM4 (IntAct) [PMID 16429126]; LSM5 (IntAct) [PMID 16429126]; LSM6 (IntAct) [PMID 16429126]; LSM7 (IntAct) [PMID 16429126]; MSL1 (IntAct) [PMID 16429126]; PRP19 (IntAct/BioGRID) [PMID 10318896, 11018040, 11804584, 11842115, 11884590, 16357217 and 5 more]; SYF2 (IntAct/BioGRID) [PMID 11842115, 16554755].
ISY1 is in a complex with BUD13 (IntAct) [PMID 14681455, 23742842]; BUD31 (IntAct) [PMID 14681455, 23742842]; CDC40 (IntAct) [PMID 14681455, 23742842]; CWC15 (IntAct) [PMID 14681455, 23742842]; CWC22 (IntAct) [PMID 14681455, 23742842]; CWC25 (IntAct) [PMID 14681455, 23742842]; CWC27 (IntAct) [PMID 14681455, 23742842]; ECM2 (IntAct) [PMID 14681455, 23742842]; MSL1 (IntAct) [PMID 14681455, 23742842]; PRP19 (IntAct) [PMID 14681455, 23742842]; SLU7 (IntAct) [PMID 14681455, 23742842]; SPP2 (IntAct) [PMID 14681455, 23742842]; SYF2 (IntAct) [PMID 14681455, 23742842].